# CDK3 (cyclin dependent kinase 3)

Organism: Homo sapiens
Source: KEA3, PTMsigDB library
Content: substrates from PTMsigDB

Substrates (8):
CABLES1 ESR1 JUN ATF1 TFCP2 LIN9 NFATC4 RB1
